microtubule motor activity (GO:0003777)
Caenorhabditis elegans, WormEnrichr library GO Molecular Function GeneRIF

Set type: genes linked to the term through PubMed papers that mention both

Genes (16):
zen-4, spdl-1, osm-3, klp-20, klp-11, klp-15, unc-40, ptrn-1, msp-51, nud-1, dnc-1, src-1, dhc-1, unc-83, par-1, cwn-1
